Disease: MPS III B
Species: Homo sapiens
Database: DisGeNET, curated associations
UMLS: C0086648
Class: Disease or Syndrome

Associated genes (4):
- NAGLU (N-acetyl-alpha-glucosaminidase): score 0.80; CTD, GENOMICS_ENGLAND, ORPHANET, UNIPROT; 18 papers
- SGSH (N-sulfoglucosamine sulfohydrolase): score 0.31; CTD; 0 papers
- GNS (glucosamine (N-acetyl)-6-sulfatase): score 0.30; CTD; 1 papers
- HGSNAT (heparan-alpha-glucosaminide N-acetyltransferase): score 0.30; CTD; 0 papers
